# PMC2678244__F1

Organism: Homo sapiens
Source: Harmonizome dataset PFOCR Pathway Figure Associations 2023
Set type: pathway

Abl Tyrosine Kinases in T-cell signaling (Pathway Figure Optical Character Recognition, )

Genes (8):
- APC (APC regulator of Wnt signaling pathway)
- DOCK2 (dedicator of cytokinesis 2)
- ITK (IL2 inducible T cell kinase)
- LCK (LCK proto-oncogene, Src family tyrosine kinase)
- PLCG1 (phospholipase C gamma 1)
- RAC1 (Rac family small GTPase 1)
- VAV1 (vav guanine nucleotide exchange factor 1)
- ZAP70 (zeta chain of T cell receptor associated protein kinase 70)

Study: PMC2678244
Link: https://pfocr.wikipathways.org/figures/PMC2678244__F1.html
